Compounds and their targets, Probes & Drugs
Organism: Homo sapiens

METHYL ORSELLINATE: CYP3A4 (biochemical pActivity 4.9); ACHE (biochemical pActivity 4.62); RYR2 (cellular pActivity 5.96)
PD232798: CYP3A4 (biochemical pActivity 4.9); ALDH1A1 (biochemical pActivity 5.45); NPSR1 (biochemical pActivity 5.3)
BEN-28010: CYP3A4 (biochemical pActivity 4.9); CHEK2 (cellular pActivity 5.75); CHEK1 (inhibitor; biochemical pActivity 8.4; cellular pActivity 7.38)
PD226100: CYP3A4 (biochemical pActivity 4.9); CYP2C9 (biochemical pActivity 5.8); CYP2C19 (biochemical pActivity 5.85)
PD234051: CYP3A4 (biochemical pActivity 4.9); CYP2D6 (biochemical pActivity 4.4)
CYCLOVERATRYLENE: CYP3A4 (biochemical pActivity 4.9); MAPT (biochemical pActivity 4.65)
CROTAMITON: CYP3A4 (biochemical pActivity 4.9); TRPV4 (inhibitor)
Dieldrin: CYP3A4 (biochemical pActivity 4.9); TSHR (biochemical pActivity 4.6); LEF (biochemical pActivity 4.5)
PD084923: CYP3A4 (biochemical pActivity 4.92); MAPK14 (biochemical pActivity 9.52)
N',2-diphenylquinoline-4-carbohydrazide: CYP3A4 (biochemical pActivity 4.92); TACR3 (antagonist; biochemical pActivity 8.15; cellular pActivity 7.55)
PSMA-Val-Cit-PAB-MMAE: CYP3A4 (biochemical pActivity 4.95)
PD020445: CYP3A4 (biochemical pActivity 4.98)
PD179165: CYP3A4 (biochemical pActivity 4.98)
PIMPINELLIN: CYP3A4 (biochemical pActivity 5.0); ALDH1A1 (biochemical pActivity 4.35); ALOX15 (biochemical pActivity 4.9)
PD132975: CYP3A4 (biochemical pActivity 5.0); CYP1A2 (biochemical pActivity 4.9)
VU0453379: CYP3A4 (biochemical pActivity 5.0); CYP2D6 (biochemical pActivity 5.41); GLP1R (cellular pActivity 5.41)
PD189937: CYP3A4 (biochemical pActivity 5.0); EPHX2 (biochemical pActivity 8.3); CYP2C9 (biochemical pActivity 5.0)
AMR-MCH-1: CYP3A4 (biochemical pActivity 5.0); KCNH2 (cellular pActivity 5.6); MCHR1 (cellular pActivity 8.22)
testosterone propionate: CYP3A4 (biochemical pActivity 5.0); MAPT (biochemical pActivity 5.45); FTL (biochemical pActivity 4.45)
PD139828: CYP3A4 (biochemical pActivity 5.01); ESRRA (covalent; biochemical pActivity 7.8; cellular pActivity 5.82)
(-)-cubebin: CYP3A4 (biochemical pActivity 5.04); CYP2D6 (biochemical pActivity 4.45); SLC6A3 (cellular pActivity 4.92)
Usmarapride: CYP3A4 (biochemical pActivity 5.04); HTR4 (agonist; biochemical pActivity 7.5; cellular pActivity 7.39); KCNH2 (cellular pActivity 5.52)
WAY-297807: CYP3A4 (biochemical pActivity 5.05)
AMG 487: CYP3A4 (biochemical pActivity 5.06); CXCR3 (biochemical pActivity 8.09; cellular pActivity 6.8)
ASK1-IN-1: CYP3A4 (biochemical pActivity 5.06); MAP3K5 (biochemical pActivity 7.68; cellular pActivity 6.86)
CYP17-IN-1: CYP3A4 (biochemical pActivity 5.07); CYP17A1 (biochemical pActivity 7.8; cellular pActivity 7.7)
NITROMIDE: CYP3A4 (biochemical pActivity 5.1)
APAFANT: CYP3A4 (biochemical pActivity 5.1); ALOX15 (biochemical pActivity 4.5); PTAFR (antagonist, modulator; biochemical pActivity 7.45; cellular pActivity 6.77)
APIOLE: CYP3A4 (biochemical pActivity 5.1); ALOX15 (biochemical pActivity 5.4); RORC (biochemical pActivity 5.55)
N-Acetyl-L-tryptophan: CYP3A4 (biochemical pActivity 5.1); KDM4E (biochemical pActivity 4.45)
Quinine ethylcarbonate: CYP3A4 (biochemical pActivity 5.1); LMNA (biochemical pActivity 6.4)
BENZYLHYDRAZINE: CYP3A4 (biochemical pActivity 5.1); MAPT (biochemical pActivity 5.9); IDO1 (biochemical pActivity 4.15)
AZD-8165: CYP3A4 (biochemical pActivity 5.1); PRSS1 (biochemical pActivity 4.07); F2 (inhibitor; biochemical pActivity 6.82)
PD192172: CYP3A4 (biochemical pActivity 5.1); SCN9A (biochemical pActivity 6.73; cellular pActivity 6.73)
Alpha-methylcubebin: CYP3A4 (biochemical pActivity 5.11)
compound 46c [PMID: 29350534]: CYP3A4 (biochemical pActivity 5.11); CYP2D6 (inhibitor; biochemical pActivity 5.58; cellular pActivity 5.58); CXCR4 (antagonist; biochemical pActivity 7.81; cellular pActivity 7.81)
PD081915: CYP3A4 (biochemical pActivity 5.12); KDR (biochemical pActivity 7.58)
(8R,8'R)-4-hydroxycubebinone: CYP3A4 (biochemical pActivity 5.13)
PD083301: CYP3A4 (biochemical pActivity 5.15); KDR (biochemical pActivity 7.96); CYP2C19 (biochemical pActivity 4.42)
SABIPORIDE: CYP3A4 (biochemical pActivity 5.16); CYP2C19 (biochemical pActivity 5.05); SLC9A1 (biochemical pActivity 6.76; cellular pActivity 7.55)
